clathrin-coated endocytic vesicle membrane
Drosophila melanogaster, Gene Ontology annotations

The lipid bilayer surrounding a clathrin-coated endocytic vesicle.

Identifier: GO:0030669
Parent terms: is a clathrin-coated vesicle membrane; is a endocytic vesicle membrane; part of clathrin-coated endocytic vesicle
Child terms with annotated genes: clathrin coat of endocytic vesicle (6)
Aspect: cellular component
Evidence codes: IDA direct assay

Genes annotated directly (1):
- BicD (Bicaudal D): colocalizes with, IDA PMID:20111007

Further genes annotated to more specific terms (6):
- AP-2sigma (Adaptor Protein complex 2, sigma subunit)
- stnB (stoned B)
- AP-1-2beta (Adaptor Protein complex 1/2, beta subunit)
- AP-2alpha (Adaptor Protein complex 2, alpha subunit)
- AP-2mu (Adaptor Protein complex 2, mu subunit)
- VAChT (Vesicular acetylcholine transporter)
